Organism: Homo sapiens
Source: Alliance of Genome Resources disease annotations
Evidence codes: IAGP association of genotype and phenotype

Associated genes (1):
- ATXN7L3 (ataxin 7 like 3): implicated, IAGP

Disease: Harel-Tora neurodevelopmental syndrome
An autosomal dominant intellectual developmental disorder characterized by global developmental delay, hypotonia, delayed walking, variably impaired intellectual development with speech delay, and dysmorphic facial features that has material basis in heterozygous mutation in the ATXN7L3 gene on chromosome 17q21.
Identifier: DOID:0070711
Parent terms: is a autosomal dominant intellectual developmental disorder
